Organism: Homo sapiens
Source: ChEA3 tissue library, osteoblast
Content: genes co-expressed with the factor in samples of this tissue

Co-expressed genes (300):
TTI1, NMT1, SMYD5, TMEM201, NFYC, CSTF2T, PRPF4, POLDIP3, L3MBTL2, GEMIN4, PATZ1, MTHFD1, PRPF19, DNAJA3, PTDSS1, SUV39H1, GRWD1, GEMIN5, EFTUD2, RPA1, MCM5, SF3B3, MCMBP, CAD, ITPRIPL1,
MCM2, TUBB, SF3A1, CCDC86, YWHAE, GART, EIF4A1, DDX56, DLST, PCIF1, NRM, APEX1, UNG, NCAPD3, SNX17, APEX2, USP11, MLH1, PFAS, BRME1, PTPA, MCM3, PDCD2L, DDX28, IFRD2,
ACTR5, MCM6, FOXE3, HASPIN, SNRNP40, ORC1, INTS9, CHTOP, NUP93, ATIC, SMARCB1, SNRPA, POLR1B, TOP3A, EIF4A3, MACROH2A2, MCM7, TUBA1B, RPL7L1, CDK4, SOX7, ELAC2, USP5, TTLL12, LRRC20,
NONO, NUP85, TOE1, S100A5, SENP3, EEFSEC, XRCC5, SF3A2, XRCC6, RFT1, IP6K1, DEFA8P, PSME3, NLE1, AAR2, ARSI, USP39, ACTG1, ILF2, TRAP1, ZNF572, DEFA9P, BAG6, WDR76, POLDIP2,
IL20, GOT2, ERCC3, RPS17P11, PPP2R5D, MED22, WBP11, EEF2KMT, C1orf74, SLC43A3, UTP4, FOXA3, FANCG, GTF3C5, PARS2, INTS7, ACOD1, HDGF, CDCA7, DHX9, PRMT5, TBL3, XXBAC-BPG181B23.6, ZBTB9, ARFGAP2,
DHX37, PUF60, SLFN13, YWHAQ, DUS2, ALG10, CCT3, MCRS1, PRKCQ, JMJD7, PKM, JPT2, BYSL, EEF1AKMT1, RP11-404P21.9, CCL4, CLPSL2, PRPF6, TUBB4A, PA2G4, IPO9, RFWD3, PTMA, OR7E11P, NOC4L,
BOP1, DTL, SSRP1, DAXX, RP11-746P2.3, CDC6, THEM6, TIMELESS, TMCC3, ATP5F1B, ACTR1A, DNAAF19, HPDL, NOL11, NEK2P2, RTN4RL2, PES1, UBB, POLE3, EFNA1, NCAPH, DARS2, TSN, FASTKD4, CCDC134,
ELAVL1, GINS1, TRIM28, SEPTIN14P12, TNFRSF8, IMMT, PCBP1, AC011043.2, AC011841.1, PPP1CA, STIP1, U2AF2, CD2BP2, PGAM5, CLUH, RP11-5P18.10, DEFA11P, SALL2, HCK, POLD1, CCDC22, ETV2, IMPDH2, LARS2, POLD2,
RP11-15H20.8, FARSA, ZCCHC12, PSMD3, DCTN2, ZNF689, MRPS27, ERAL1, IGKV1OR2-108, CENPO, TUBB4B, APH1A, FKBP4, NIP7, THOC3, SAE1, KBTBD4, SF3B2, DENND1C, DRD2, COPZ1, GLE1, RBM14, SF3B4, CCT2,
EEF1A1, LIG1, UBIAD1, KANSL2, SF3A3, DHX30, GPRIN1, CSE1L, ZSWIM3, POLA2, UNC45A, TATDN2, TUBG1, CHMP1A, CCL8, ACD, CDCA4, NELFCD, EHD4, UBE2I, APEH, MTCH1, GCK, NUDCD3, DUOXA1,
TUT1, SMG5, TUBA1C, MRPL49, XKR5, EIF4A1P10, CHRM4, POLR1E, POLD3, NUP88, SINHCAF, KHSRP, THOP1, PSMD11, CIAPIN1, LARGE2, RP11-736N17.11, XPO5, MCM4, WDR46, MRPS2, ZBTB42, ODC1, PRIM2, TMEM109,
BIN1, HMGB3P6, TUFM, MRTO4, HSPBP1, FARSB, ISOC1, ALKBH2, RP11-544M22.13, ADSL, MED24, INTS5, CSK, KATNB1, MX1, HMGA1, TUBGCP2, RAB35, MCM10, ACAD9, NUP188, SLC10A4, SLC5A6, RUVBL1, RUVBL2

Transcription factor: MESP2 (mesoderm posterior bHLH transcription factor 2)
